gyrate atrophy
Mus musculus, Alliance of Genome Resources disease annotations

Progressive, autosomal recessive, diffuse atrophy of the choroid, pigment epithelium, and sensory retina that begins in childhood.

Identifier: DOID:1415
Synonyms: GACR; gyrate atrophy of choroid and retina; Gyrate Atrophy of Choroid and Retina with Pyridoxine-Responsive Ornithinemia; gyrate atrophy of the choroid and/or retina; Gyrate Atrophy of the Choroid and Retina; gyrate atrophy of the retina
Parent terms: is a choroid disease; is a Hereditary Eye Diseases
Evidence codes: IEA electronic annotation; TAS traceable author statement

Associated genes (1):
- Oat (ornithine aminotransferase): implicated, TAS (Oat<tm1Dva>) PMID:10655512; TAS (Oat<tm1Dva>) PMID:7550347; TAS (Oat<rhg>) PMID:25264521 | implicated via orthology, IEA based on CAR2 (Sce), OAT (Hsa)
